Cerebral Aneurysm
Homo sapiens, Harmonizome dataset DisGeNET Gene-Disease Associations

Link: https://www.disgenet.org/browser/0/1/0/C0917996
Set type: disease
Association: gene-disease associations curated from genetic association studies
Measurement: genetic association by data aggregation from genome-wide association and other genetic association studies

Genes (60):
- ACSM3 (acyl-CoA synthetase medium chain family member 3)
- ACTB (actin beta)
- ADAMTS12 (ADAM metallopeptidase with thrombospondin type 1 motif 12)
- ADAMTS13 (ADAM metallopeptidase with thrombospondin type 1 motif 13)
- ADAMTS2 (ADAM metallopeptidase with thrombospondin type 1 motif 2)
- AGT (angiotensinogen)
- APOE (apolipoprotein E)
- ARHGEF7 (Rho guanine nucleotide exchange factor 7)
- ASCC1 (activating signal cointegrator 1 complex subunit 1)
- CCL2 (C-C motif chemokine ligand 2)
- CD40 (CD40 molecule)
- CD68 (CD68 molecule)
- CFD (complement factor D)
- COL1A2 (collagen type I alpha 2 chain)
- COL4A1 (collagen type IV alpha 1 chain)
- COX5A (cytochrome c oxidase subunit 5A)
- COX8A (cytochrome c oxidase subunit 8A)
- CPOX (coproporphyrinogen oxidase)
- CXCL1 (C-X-C motif chemokine ligand 1)
- CYBA (cytochrome b-245 alpha chain)
- EMD (emerin)
- ENG (endoglin)
- ESR1 (estrogen receptor 1)
- ESR2 (estrogen receptor 2)
- ETS1 (ETS proto-oncogene 1, transcription factor)
- GDF1 (growth differentiation factor 1)
- GPER1 (G protein-coupled estrogen receptor 1)
- HMOX1 (heme oxygenase 1)
- IL17A (interleukin 17A)
- IL6 (interleukin 6)
- KDR (kinase insert domain receptor)
- MMP13 (matrix metallopeptidase 13)
- MMP2 (matrix metallopeptidase 2)
- MMP9 (matrix metallopeptidase 9)
- MPO (myeloperoxidase)
- MT-CO2 (mitochondrially encoded cytochrome c oxidase II)
- NCF1 (neutrophil cytosolic factor 1)
- NFKB1 (nuclear factor kappa B subunit 1)
- NOS3 (nitric oxide synthase 3)
- NOX1 (NADPH oxidase 1)
- NR3C2 (nuclear receptor subfamily 3 group C member 2)
- OCLN (occludin)
- P2RY12 (purinergic receptor P2Y12)
- PCYT1A (phosphate cytidylyltransferase 1A, choline)
- PDE4A (phosphodiesterase 4A)
- PDGFRB (platelet derived growth factor receptor beta)
- PPP1R13L (protein phosphatase 1 regulatory subunit 13 like)
- PTGES (prostaglandin E synthase)
- PTGS2 (prostaglandin-endoperoxide synthase 2)
- REN (renin)
- RNH1 (ribonuclease/angiogenin inhibitor 1)
- SHC3 (SHC adaptor protein 3)
- TCN2 (transcobalamin 2)
- TIMP1 (TIMP metallopeptidase inhibitor 1)
- TJP1 (tight junction protein 1)
- TLR4 (toll like receptor 4)
- TNF (tumor necrosis factor)
- TNFRSF1A (TNF receptor superfamily member 1A)
- TRA (T cell receptor alpha locus)
- XCL1 (X-C motif chemokine ligand 1)
